PMC2634812__F4
Homo sapiens, Harmonizome dataset PFOCR Pathway Figure Associations 2024

Myeloid diversion pathways for advanced pro-T cells by re-introduction of C/EBPA or PU.1 (Pathway Figure Optical Character Recognition, )

Study: PMC2634812
Link: https://pfocr.wikipathways.org/figures/PMC2634812__F4.html
Set type: pathway
Association: protein-pathway associations extracted from figures in published literature
Measurement: association by literature curation

Genes (13):
- BCL11A (BCL11 transcription factor A)
- BCL11B (BCL11 transcription factor B)
- BCL2 (BCL2 apoptosis regulator)
- EGR2 (early growth response 2)
- ETS1 (ETS proto-oncogene 1, transcription factor)
- ETS2 (ETS proto-oncogene 2, transcription factor)
- GATA3 (GATA binding protein 3)
- ID2 (inhibitor of DNA binding 2)
- LCK (LCK proto-oncogene, Src family tyrosine kinase)
- MPO (myeloperoxidase)
- MYB (MYB proto-oncogene, transcription factor)
- NOTCH1 (notch receptor 1)
- PTCRA (pre T cell antigen receptor alpha)
